Compound: PD091637
Species: Homo sapiens
Database: Probes & Drugs

Targets (7):
- DRD2 (dopamine receptor D2): biochemical pActivity 6.75
- DRD3 (dopamine receptor D3): biochemical pActivity 6.26
- DRD4 (dopamine receptor D4): biochemical pActivity 7.38
- HRH1 (histamine receptor H1): biochemical pActivity 5.99
- HTR1A (5-hydroxytryptamine receptor 1A): biochemical pActivity 5.63
- HTR2A (5-hydroxytryptamine receptor 2A): biochemical pActivity 6.71
- HTR2C (5-hydroxytryptamine receptor 2C): biochemical pActivity 5.45
